# skeletal muscle fiber adaptation

Organism: Danio rerio
Source: Gene Ontology annotations
Aspect: biological process
Evidence codes: IBA biological aspect of ancestor

Any process in which the skeletal muscle fibers change their phenotypic profiles in response to altered functional demands and a variety of signals. Muscle fibers are formed by the maturation of myotubes. They can be classed as slow, intermediate/fast or fast.

Genes annotated directly (1):
- myoz1b (myozenin 1b): involved in, IBA

Identifier: GO:0043503
Synonyms: skeletal muscle fibre plasticity; skeletal myofiber plasticity; skeletal myofibre plasticity
Parent terms: is a cellular response to stimulus; part of skeletal muscle adaptation
